Organism: Danio rerio
Source: ZFIN single-gene phenotypes, by affected structure or process
Aspect: zebrafish anatomy

Genes whose perturbation gives this phenotype (1):
- isl1a (ISL LIM homeobox 1a): (absent) isl1a<sa29/sa29>; hu10018Tg; hu11828Tg; nkuasgfp1aTg ZDB-PUB-180206-12

Phenotype: sinoatrial ring
Ring of cardiac conduction tissue around the sinoatrial region of the heart tube that performs pacemaker function.
Identifier: ZFA:0005601
Parent terms: is a anatomical entity; is a portion of tissue; part of heart; part of cardiac conduction system
